Organism: Danio rerio
Source: FishEnrichr library WikiPathways 2018
Set type: genes taking part in a curated pathway

Genes (55):
cyp27a3, fabp3, plin2, ubb, acsbg1, cd36, cpt2, scp2a, adipoqa, cyp27a1.4, pck2, acadm, fabp6, pdpk1b, angptl4, cyp8b1.1, acsl1b, acaa1, aqp7, acsl4b, ilk, fabp1a, slc27a1a, pltp, lpla,
fabp2, nr1h3, pck1, ubc, zgc:172295, acsl5, acsl4a, scdb, cyp7a1, slc27a1b, scd, pparab, cyp27a1.2, si:ch211-202a12.4, acsl3a, dbi, fabp7b, cpt1aa, apoa1a, acox1, ehhadh, acsl3b, fabp7a, cpt1ab, acsbg2,
slc27a4, fads2, adipoqb, acadl, acsl1a

Set: PPAR Signaling Pathway WP4020
